GO term: pyridoxal 5'-phosphate biosynthetic process
Species: Mus musculus
Database: Gene Ontology annotations
Description: The chemical reactions and pathways resulting in the formation of pyridoxal phosphate, pyridoxal phosphorylated at the hydroxymethyl group of C-5, the active form of vitamin B6.
Identifier: GO:0042823
Synonyms: active vitamin B6 biosynthesis; active vitamin B6 biosynthetic process; pyridoxal phosphate anabolism; pyridoxal phosphate biosynthesis; pyridoxal phosphate formation; pyridoxal phosphate synthesis
Parent terms: is a vitamin B6 biosynthetic process; is a pyridoxal 5'-phosphate metabolic process; is a aldehyde biosynthetic process; is a organophosphate biosynthetic process
Child terms with annotated genes: pyridoxal 5'-phosphate salvage (1)
Aspect: biological process
Evidence codes: IBA biological aspect of ancestor; IEA electronic annotation; ISO sequence orthology

Genes annotated directly (1):
- Pnpo (pyridoxine 5'-phosphate oxidase): involved in, IBA; IEA; ISO

Further genes annotated to more specific terms (1):
Pdxk
